# vipoma

Organism: Homo sapiens
Source: Rat Genome Database disease ontology annotations
Evidence codes: EXP inferred from experiment

A tumor that secretes VASOACTIVE INTESTINAL PEPTIDE, a neuropeptide that causes VASODILATION; relaxation of smooth muscles; watery DIARRHEA; HYPOKALEMIA; and HYPOCHLORHYDRIA. Vipomas, derived from the pancreatic ISLET CELLS, generally are malignant and can secrete other hormones. In most cases, Vipomas are located in the PANCREAS but can be found in extrapancreatic sites.

Genes annotated directly (3):
- IFNA1 (interferon alpha 1): EXP from CTD PMID:17961653
- MEN1 (menin 1): EXP from CTD PMID:17961653
- SST (somatostatin): EXP from CTD PMID:2868874

Identifier: DOID:5574
Synonyms: diarrheogenic islet cell tumor; Diarrheogenic Tumor; diarrheogenic tumors; malignant vasoactive intestinal peptide-secreting tumor; malignant vipoma; Vasoactive Intestinal Peptide (VIP) Tumor
Parent terms: is a pancreatic endocrine carcinoma; is a neuroendocrine carcinoma
